NUF2
Homo sapiens, miEAA, NPInter mature

microRNAs (13):
hsa-miR-892c-3p hsa-miR-5590-3p hsa-miR-33b-3p hsa-miR-142-3p hsa-miR-4676-3p hsa-miR-382-5p hsa-miR-33a-3p hsa-miR-452-3p hsa-miR-221-3p hsa-miR-147b-3p hsa-miR-155-3p hsa-miR-365b-3p hsa-miR-365a-3p
